# CENP-A containing nucleosome

Organism: Bos taurus
Source: Gene Ontology annotations
Aspect: cellular component
Evidence codes: IBA biological aspect of ancestor; IEA electronic annotation

A form of nucleosome located only at the centromere, in which the histone H3 is replaced by the variant form CENP-A (sometimes known as CenH3).

Genes annotated directly (1):
- H2BC11 (H2B clustered histone 11): part of, IEA

Genes annotated directly: part of, IBA (4):
- CENPA (centromere protein A)
- H3-3D (H3.3 histone D)
- H3-5 (H3 histone, family 3C)
- LOC613345 (H3 histone, family 3A-like)

Identifier: GO:0043505
Synonyms: CenH3 containing nucleosome; CENP-S-T-W-X; CNP-T-W-S-X complex
Parent terms: is a nucleosome; part of CENP-A containing chromatin
